Organism: Gallus gallus
Source: miRDB v6.0
Method: targets predicted by MirTarget, scored from 50 to 100; a score above 80 is most likely real

Predicted targets, score 80 to 90 (103):
- ABCC5 (ATP binding cassette subfamily C member 5)
- ABHD17C (abhydrolase domain containing 17C)
- ACER2 (alkaline ceramidase 2)
- ACSL6 (acyl-CoA synthetase long-chain family member 6)
- ADAM22 (ADAM metallopeptidase domain 22)
- ADRB2 (adrenoceptor beta 2)
- AGAP1 (ArfGAP with GTPase domain, ankyrin repeat and PH domain 1)
- ARNT2 (aryl hydrocarbon receptor nuclear translocator 2)
- BEGAIN (brain enriched guanylate kinase associated)
- BTG2 (BTG anti-proliferation factor 2)
- CA5A (carbonic anhydrase 5A)
- CADM2 (cell adhesion molecule 2)
- CCR6 (C-C motif chemokine receptor 6)
- CDIN1 (CDAN1 interacting nuclease 1)
- CELF4 (CUGBP Elav-like family member 4)
- CEP70 (centrosomal protein 70)
- CHAC1 (ChaC glutathione specific gamma-glutamylcyclotransferase 1)
- CNTRL (centriolin)
- COL24A1 (collagen type XXIV alpha 1 chain)
- COL4A6 (collagen type IV alpha 6 chain)
- DCUN1D3 (defective in cullin neddylation 1 domain containing 3)
- DISC1 (disrupted in schizophrenia 1)
- DMD (dystrophin)
- EDN1 (endothelin 1)
- EPHA4 (EPH receptor A4)
- ERCC6 (ERCC excision repair 6, chromatin remodeling factor)
- FGF6 (fibroblast growth factor 6)
- FIGNL2 (fidgetin like 2)
- FNIP2 (folliculin interacting protein 2)
- FRMD4B (FERM domain containing 4B)
- GALNT1 (polypeptide N-acetylgalactosaminyltransferase 1)
- GAS7 (growth arrest specific 7)
- GATM (glycine amidinotransferase)
- GPCPD1 (glycerophosphocholine phosphodiesterase 1)
- HDLBP (high density lipoprotein binding protein)
- HOXB1 (homeobox B1)
- IGF2BP2 (insulin like growth factor 2 mRNA binding protein 2)
- KDM3A (lysine demethylase 3A)
- KLF9 (Kruppel like factor 9)
- KLHL9 (kelch like family member 9)
- LBH (LBH regulator of WNT signaling pathway)
- LBR (lamin B receptor)
- LGR4 (leucine rich repeat containing G protein-coupled receptor 4)
- LMLN (leishmanolysin like peptidase)
- MAP3K1 (mitogen-activated protein kinase kinase kinase 1)
- MAP4K3 (mitogen-activated protein kinase kinase kinase kinase 3)
- MAP4K4 (mitogen-activated protein kinase kinase kinase kinase 4)
- METTL4 (methyltransferase like 4)
- MGAT4A (alpha-1,3-mannosyl-glycoprotein 4-beta-N-acetylglucosaminyltransferase A)
- MPZL3 (myelin protein zero like 3)
- MYCN (v-myc avian myelocytomatosis viral oncogene neuroblastoma derived homolog)
- NECTIN3 (nectin cell adhesion molecule 3)
- NEXMIF (neurite extension and migration factor)
- NGF (nerve growth factor)
- NOL4L (nucleolar protein 4 like)
- NRAS (neuroblastoma RAS viral oncogene homolog)
- ONECUT3 (one cut homeobox 3)
- OSBPL3 (oxysterol binding protein like 3)
- PAPPA (pappalysin 1)
- PCGF3 (polycomb group ring finger 3)
- PCTP (phosphatidylcholine transfer protein)
- PDPR (pyruvate dehydrogenase phosphatase regulatory subunit)
- PDS5B (PDS5 cohesin associated factor B)
- PDZD11 (PDZ domain containing 11)
- PIGA (phosphatidylinositol glycan anchor biosynthesis class A)
- PLAGL2 (PLAG1 like zinc finger 2)
- PLCXD1 (phosphatidylinositol specific phospholipase C X domain containing 1)
- POGLUT1 (protein O-glucosyltransferase 1)
- PRKAR2A (protein kinase cAMP-dependent type II regulatory subunit alpha)
- PRPF38B (pre-mRNA processing factor 38B)
- RAB38 (RAB38, member RAS oncogene family)
- RBMS1 (RNA binding motif single stranded interacting protein 1)
- RCN1 (reticulocalbin 1)
- RNMT (RNA guanine-7 methyltransferase)
- SEC24C (SEC24 homolog C, COPII coat complex component)
- SEMA4G (semaphorin 4G)
- SHISA5 (shisa family member 5)
- SLC10A7 (solute carrier family 10 member 7)
- SLC35D3 (solute carrier family 35 member D3)
- SLC6A1 (solute carrier family 6 member 1)
- SLF2 (SMC5-SMC6 complex localization factor 2)
- SMARCAD1 (SWI/SNF-related, matrix-associated actin-dependent regulator of chromatin, subfamily a, containing DEAD/H box 1)
- SOWAHA (sosondowah ankyrin repeat domain family member A)
- STRBP (spermatid perinuclear RNA binding protein)
- TASOR (transcription activation suppressor)
- TBKBP1 (TBK1 binding protein 1)
- TLCD5D (TLC domain containing 5D)
- TMED5 (transmembrane p24 trafficking protein 5)
- TMEM74 (transmembrane protein 74)
- TPGS2 (tubulin polyglutamylase complex subunit 2)
- TRAM2 (translocation associated membrane protein 2)
- TSC22D2 (TSC22 domain family member 2)
- TTC39B (tetratricopeptide repeat domain 39B)
- UHRF1 (ubiquitin like with PHD and ring finger domains 1)
- UHRF2 (ubiquitin like with PHD and ring finger domains 2)
- USP38 (ubiquitin specific peptidase 38)
- USP47 (ubiquitin specific peptidase 47)
- VGLL3 (vestigial like family member 3)
- WDFY2 (WD repeat and FYVE domain containing 2)
- WNK4 (WNK lysine deficient protein kinase 4)
- ZC3H3 (zinc finger CCCH-type containing 3)
- ZFYVE26 (zinc finger FYVE-type containing 26)
- ZNF710 (zinc finger protein 710)

Predicted targets, score 90 to 100 (72):
BCAT1 YOD1 LRIG1 COL4A2 ENTREP2 PBX3 PRTG PLCXD2 CA7 SLC26A9 KATNBL1 TGFBR1 STARD13 SALL4 CCNJ IGF2BP3 NR6A1 UTRN HAS2 BACH1 ARID3C XKR6 MAPK4 PXDN CDC34
FGD6 GNG5 GLRX5 STK40 FIGN AKAP6 SFMBT1 INTS6L DLC1 E2F5 GTF3C6 ZNF326 TMEM65 SALL3 IGDCC4 DDX19 ONECUT2 AGO4 CPEB1 COL4A1 SEC14L1 TNFAIP2 ADAMTS6 DAGLA LSM11
ACVR1C PBX4 B3GNT7 COL1A2 GNPTAB COL3A1 IGDCC3 DOT1L ABCB9 ACER3 KPNA5 TMPRSS2 LRIG3 ITGA4 WNT9B IL13RA1 KIAA0753 VSTM5 DCLRE1C BZW1 LIN28B GLT1D1

Transcript models since retired from RefSeq, score 80 or more (52):
XM_003640569, XM_004943633, XM_015274715, XM_015275834, XM_015276045, XM_015276224, XM_015277823, XM_015277824, XM_015277857, XM_015277955, XM_015277959, XM_015277961, XM_015277962, XM_015278277, XM_015278278, XM_015278518, XM_015278520, XM_015278625, XM_015278653, XM_015278743, XM_015279699, XM_015280344, XM_015283627, XM_015284306, XM_015284307,
XM_015284308, XM_015284510, XM_015284511, XM_015284587, XM_015285550, XM_015285551, XM_015286042, XM_015286929, XM_015286930, XM_015286931, XM_015286932, XM_015287788, XM_015287789, XM_015287791, XM_015287792, XM_015287794, XM_015289203, XM_015291495, XM_015291907, XM_015291913, XM_015294823, XM_015296458, XM_015299708, XM_015299865, XM_015300265,
XM_015301620, XM_422058

microRNA: gga-let-7c-5p
